NPFFR2 (Homo sapiens): relations recorded in MSigDB transcription factor motif sets

NPFFR2 has its expression controlled by FOXO4; NR6A1.